# autosomal dominant nonsyndromic deafness 4A

Organism: Mus musculus
Source: Rat Genome Database disease ontology annotations
Evidence codes: IAGP association of genotype and phenotype; ISO sequence orthology

An autosomal dominant nonsyndromic deafness that is characterized by postlingual onset with flat or gently sloping hearing audioprofiles and has material basis in mutation in the MYH14 gene on chromosome 19q13.33.

Genes annotated directly (2):
- Ceacam16 (CEA cell adhesion molecule 16): IAGP from MouseDO
- Myh14 (myosin, heavy polypeptide 14): ISO from OMIM; ISO from ClinVar PMID:15015131

Identifier: DOID:0110573
Synonyms: autosomal dominant deafness 4A; AUTOSOMAL DOMINANT NONSYNDROMIC HEARING LOSS 4A; DFNA4A
Parent terms: is a autosomal dominant nonsyndromic deafness
